Organism: Homo sapiens
Source: Enrichr library CellMarker Augmented 2021
Set type: marker genes of a cell type
Resource: http://biocc.hrbmu.edu.cn/CellMarker/

Genes (51):
- AKAP12 (A-kinase anchoring protein 12)
- ALCAM (activated leukocyte cell adhesion molecule)
- CCDC86 (coiled-coil domain containing 86)
- CCL2 (C-C motif chemokine ligand 2)
- CDC42EP2 (CDC42 effector protein 2)
- COTL1 (coactosin like F-actin binding protein 1)
- CTSC (cathepsin C)
- DACT1 (dishevelled binding antagonist of beta catenin 1)
- DKK3 (dickkopf Wnt signaling pathway inhibitor 3)
- DLK1 (delta like non-canonical Notch ligand 1)
- EDNRA (endothelin receptor type A)
- ENG (endoglin)
- FJX1 (four-jointed box kinase 1)
- FOSL1 (FOS like 1, AP-1 transcription factor subunit)
- FSTL3 (follistatin like 3)
- FXYD6 (FXYD domain containing ion transport regulator 6)
- GADD45B (growth arrest and DNA damage inducible beta)
- GPM6B (glycoprotein M6B)
- GPX7 (glutathione peroxidase 7)
- HES4 (hes family bHLH transcription factor 4)
- HOXB2 (homeobox B2)
- HSPB6 (heat shock protein family B (small) member 6)
- ID3 (inhibitor of DNA binding 3)
- IGFBP2 (insulin like growth factor binding protein 2)
- IGFBP7 (insulin like growth factor binding protein 7)
- ITGA1 (integrin subunit alpha 1)
- LRRC17 (leucine rich repeat containing 17)
- MDK (midkine)
- MPZL1 (myelin protein zero like 1)
- NDN (necdin, MAGE family member)
- NXT1 (nuclear transport factor 2 like export factor 1)
- PDGFRA (platelet derived growth factor receptor alpha)
- PDLIM7 (PDZ and LIM domain 7)
- PLTP (phospholipid transfer protein)
- PRMT1 (protein arginine methyltransferase 1)
- PTGES2 (prostaglandin E synthase 2)
- PTPRC (protein tyrosine phosphatase receptor type C)
- RAB35 (RAB35, member RAS oncogene family)
- RHBDD2 (rhomboid domain containing 2)
- ROR1 (ROR family WNT receptor 1)
- RRP9 (ribosomal RNA processing 9, U3 small nucleolar RNA binding protein)
- SF3A2 (splicing factor 3a subunit 2)
- SORBS3 (sorbin and SH3 domain containing 3)
- SVIL (supervillin)
- TFRC (transferrin receptor)
- TMEM98 (transmembrane protein 98)
- TOR3A (torsin family 3 member A)
- USP46 (ubiquitin specific peptidase 46)
- WDR1 (WD repeat domain 1)
- YRDC (yrdC N6-threonylcarbamoyltransferase domain containing)
- ZBTB1 (zinc finger and BTB domain containing 1)

Set: Mesenchymal cell:Liver
